Compound: PD216890
Species: Homo sapiens
Database: Probes & Drugs

Targets (7):
- GRIN1 (glutamate ionotropic receptor NMDA type subunit 1): biochemical pActivity 5.0
- GRIN2A (glutamate ionotropic receptor NMDA type subunit 2A): biochemical pActivity 5.0
- GRIN2B (glutamate ionotropic receptor NMDA type subunit 2B): biochemical pActivity 5.0
- GRIN2C (glutamate ionotropic receptor NMDA type subunit 2C): biochemical pActivity 5.0
- GRIN2D (glutamate ionotropic receptor NMDA type subunit 2D): biochemical pActivity 5.0
- GRIN3A (glutamate ionotropic receptor NMDA type subunit 3A): biochemical pActivity 5.0
- GRIN3B (glutamate ionotropic receptor NMDA type subunit 3B): biochemical pActivity 5.0
